Organism: Homo sapiens
Source: Harmonizome dataset TISSUES Text-mining Tissue Protein Expression Evidence Scores
Set type: tissue
Association: protein-tissue associations from automated text-mining of biomedical literature
Measurement: association by text-mining

Genes (231):
DCK, PNP, CD7, IL2, ADA, BAALC, CD4, CEP85L, TMEM132D, ZMYM2, ASRGL1, PSMB5, C12orf42, CD5, NUP214, COLGALT1, DNTT, DIS3L, MYL4, NT5E, FGFR1, RTKN2, ICAM1, BCR, ADK,
ZNF143, ZFAT, ICAM3, AHCY, FUT7, LCK, TLX3, GNGT1, ABL1, EDC4, UBE2J1, PTPMT1, HPRT1, NOTCH1, CD33, PAX5, ITGAL, IFNGR1, MN1, OR10A4, SEC31A, ARHGAP44, VCAM1, ITGA5, LRRC8D,
CD8B, DGKA, THAP11, CD34, FGFR1OP2, CASP3, NUP155, SMC4, CTPS2, ZFX, CD58, IL2RA, ETV6, DCAF1, PTPRC, PAX2, BCL6, TRAC, CD44, C1QBP, MSRB2, ITGA4, TK1, CCND3, HOXD9,
PAICS, HNRNPU, CXCR3, ZFP36L2, ANXA5, TARP, EIF3M, RBM5, HOXA9, SLC35B2, FBXW7, ZBTB25, CASP9, TAL1, PTGFR, MAD2L1P1, FN1, CCR9, B4GALT3, B4GALT2, CCR5, TP53, NPM1, SLC6A7, EEF1A1,
SRC, CASP8, ABCB1, ANXA6, PRF1, KCNH6, ACP3, MAD2L1, FASLG, SLC25A46, MADD, CD96, SRGN, RDX, PIKFYVE, THY1, TUBA1A, MIF, FLT3, RSRP1, ANP32A, DAAM1, FUT4, FUT9, IFNGR2,
NR3C1, PBX1, MBP, PARP1, CHL1, CLNS1A, MSN, EML1, WT1, RRM1, IGF1, NBN, KCNK18, IL2RB, TFRC, KCNN4, FYN, DGUOK, EHD1, FUT5, ITGAE, UTY, MEIS2, CD19, NCAM1,
FERMT1, CSF2, DTX1, FERMT3, PDGFRB, ZFP36L1, RTKN, GDI2, CCL13, IRS4, MYB, OGA, CD99, MAML1, ADGRG6, DPP9, ULBP3, DPP4, CUL4A, HLA-B, B3GAT1, CD38, CASP5, RBPJ, ACOT1,
IMPDH2, MAML2, TCF3, CTPS1, RAG1, PDGFRA, B4GALT1, DPP8, PTGES3, TLX1, CCND1, MYCL, PDE7A, FUT6, DCTD, HADHB, PGRMC1, TNF, EMP2, CDKN1B, EEF1A2, RAG2, CLIC1, YY1AP1, NUCLEOLIN,
PDLIM7, TIMP1, ARHGDIB, XIAP, TNFSF10, CD68, FNDC3A, ADSS2, GZMA, MLLT11, AMPD2, SELE, BIRC2, SEPTIN9, DDX4, MSRA, PDP1, SELP, PFN2, MS4A1, TIA1, VAV3, MPO, ERVW-1, ULBP2,
CD69, CHM, RUNX1, CXCL9, BAX, IGF1R

Gene list: t-lymphoblast
